Structure: antennal lobe hub
Species: Drosophila melanogaster
Database: Alliance of Genome Resources curated wild-type expression
Description: Central, non-glomerular region of the adult antennal lobe. It is distinguished from the antennal lobe glomeruli in that olfactory receptor neurons do not terminate here, though antennal lobe projection neurons and many local neurons run through this area. The density of synapses is lower than in the antennal lobe glomeruli.
Identifier: FBbt:00100362
Synonyms: ALH
Parent terms: is a synaptic neuropil subdomain; part of adult antennal lobe

Genes expressed here (5):
- Hel89B (Helicase 89B): (adult stage, in situ reporter) PMID:22592945
- Mmp2 (Matrix metalloproteinase 2): (adult stage, in situ reporter) PMID:22592945
- Ntan1 (N-terminal amidohydrolase 1): (adult stage, in situ reporter) PMID:22592945
- ptc (patched): (adult stage, in situ reporter) PMID:22592945
- Sxl (Sex lethal): (adult stage, in situ reporter) PMID:22592945
